Disease: End Stage Liver Disease
Species: Homo sapiens
Database: Rat Genome Database disease ontology annotations
Description: Final stage of a liver disease when the liver failure is irreversible and LIVER TRANSPLANTATION is needed.
Identifier: DOID:9007996
Synonyms: Chronic Liver Failure; Chronic Liver Failures
Parent terms: is a Liver Failure
Evidence codes: EXP inferred from experiment; IAGP association of genotype and phenotype; IEP expression pattern; ISO sequence orthology

Genes annotated directly (10):
- NOS1 (nitric oxide synthase 1): EXP from CTD PMID:15025246
- TSPO (translocator protein): EXP from CTD PMID:15025246
- TNFRSF1A (TNF receptor superfamily member 1A): treatment, ISO PMID:23874752
- ABCB4 (ATP binding cassette subfamily B member 4): EXP from CTD PMID:22022477
- MAOA (monoamine oxidase A): EXP from CTD PMID:15025246
- HLA-DQB1 (major histocompatibility complex, class II, DQ beta 1): susceptibility, IAGP PMID:11302974
- IFNL4 (interferon lambda 4 (gene/pseudogene)): treatment, IAGP PMID:25130512
- IFNL3 (interferon lambda 3): treatment, IAGP PMID:25130512
- LEP (leptin): IEP PMID:9640405
- HLA-DRB1 (major histocompatibility complex, class II, DR beta 1): susceptibility, IAGP PMID:11302974
